DNA topoisomerase binding
Canis lupus familiaris, Gene Ontology annotations

Binding to a DNA topoisomerase.

Identifier: GO:0044547
Parent terms: is a enzyme binding
Aspect: molecular function
Evidence codes: IEA electronic annotation

Genes annotated directly (2):
- NUCLEOLIN (nucleolin multifunctional protein): enables, IEA
- TOPORS (TOP1 binding arginine/serine rich protein, E3 ubiquitin ligase): enables, IEA
